GO term: microglia differentiation
Species: Sus scrofa
Database: Gene Ontology annotations
Description: The process in which a relatively unspecialized cell acquires specialized features of a microglial cell. Microglia are glial cells that act as the immune cells of the central nervous system. They form part of the supporting structure of this system.
Identifier: GO:0014004
Synonyms: microglial cell differentiation
Parent terms: is a glial cell differentiation; is a macrophage differentiation; part of central nervous system development
Child terms with annotated genes: microglia development (2)
Aspect: biological process
Evidence codes: IEA electronic annotation; ISS sequence or structural similarity

Genes annotated directly (3):
- NR3C1 (nuclear receptor subfamily 3 group C member 1): involved in, IEA
- QKI (QKI, KH domain containing RNA binding): involved in, IEA; ISS
- VPS54 (VPS54 subunit of GARP complex): involved in, IEA

Further genes annotated to more specific terms (2):
- APP (amyloid beta precursor protein)
- NRROS (negative regulator of reactive oxygen species)
